Organism: Drosophila melanogaster
Source: FlyBase phenotype annotations (phenotypic class, or the anatomical structure affected)

Genes whose perturbation gives this phenotype (5):
- numb (numb): numb<1> PMID:10068642; numb<1> PMID:9428422
- insc (inscuteable): insc<P49> PMID:10068642
- ab (abrupt): ab<clu3> PMID:7498790; ab<clu-1> PMID:7498790; ab<clu2> PMID:7498790; 2 more
- spdo (sanpodo): spdo<K433> PMID:10068642
- kn (knot): kn<hs.PS> PMID:10068642

Phenotype: muscle cell of abdominal 2 dorsal oblique muscle 5
Any muscle cell (FBbt:00005074) that is part of some abdominal 2 dorsal oblique muscle 5 (FBbt:00058517).
Identifier: FBbt:00000698
Synonyms: A2 DO5 cell
Parent terms: is a muscle cell of dorsal oblique muscle 5; is a abdominal 2 dorsal oblique muscle cell; part of abdominal 2 dorsal oblique muscle 5
